# regulation of cell cycle G2/M phase transition

Organism: Canis lupus familiaris
Source: Gene Ontology annotations
Aspect: biological process
Evidence codes: IBA biological aspect of ancestor; IEA electronic annotation

Any signaling pathway that modulates the activity of a cell cycle cyclin-dependent protein kinase to modulate the switch from G2 phase to M phase of the cell cycle.

Genes annotated directly (4):
- CCNQ (cyclin Q): involved in, IEA
- NEK10 (NIMA related kinase 10): involved in, IBA; IEA
- PAXIP1 (PAX interacting protein 1): involved in, IEA
- USP50 (ubiquitin specific peptidase 50): involved in, IEA

Further genes annotated to more specific terms (76):
- A0A8I3N1C2
- A0A8I3S1N2
- ABRAXAS1 (abraxas 1, BRCA1 A complex subunit)
- ATAD5 (ATPase family AAA domain containing 5)
- ATF5 (activating transcription factor 5)
- ATM (ATM serine/threonine kinase)
- ATR (ATR serine/threonine kinase)
- BABAM1 (BRISC and BRCA1 A complex member 1)
- BABAM2 (BRISC and BRCA1 A complex member 2)
- BLM (BLM RecQ like helicase)
- BRCA1 (BRCA1 DNA repair associated)
- BRSK1 (BR serine/threonine kinase 1)
- CCND1 (cyclin D1)
- CDC25A (cell division cycle 25A)
- CDC25B (cell division cycle 25B)
- CDC25C (cell division cycle 25C)
- CDC6 (cell division cycle 6)
- CDC7 (cell division cycle 7)
- CDK1 (cyclin dependent kinase 1)
- CDK2 (cyclin dependent kinase 2)
- CDK3 (cyclin dependent kinase 3)
- CDK4 (cyclin dependent kinase 4)
- CDK5RAP3 (CDK5 regulatory subunit associated protein 3)
- CDK6 (cyclin dependent kinase 6)
- CENPF (centromere protein F)
- CHFR (checkpoint with forkhead and ring finger domains)
- CHMP4C (charged multivesicular body protein 4C)
- CLSPN (claspin)
- DONSON (DNA replication fork stabilization factor DONSON)
- DTL (denticleless E3 ubiquitin protein ligase homolog)
- DYRK3 (dual specificity tyrosine phosphorylation regulated kinase 3)
- ETAA1 (ETAA1 activator of ATR kinase)
- FBXO5 (F-box protein 5)
- FOXN3 (forkhead box N3)
- FUNDC2 (FUN14 domain containing 2)
- GPR132 (G protein-coupled receptor 132)
- GTPBP4 (GTP binding protein 4)
- HEXIM2 (HEXIM P-TEFb complex subunit 2)
- HUS1 (HUS1 checkpoint clamp component)
- IER3 (immediate early response 3)
- INIP (INTS3 and NABP interacting protein)
- INTS3 (integrator complex subunit 3)
- KIF14 (kinesin family member 14)
- LOC119877459 (checkpoint protein HUS1)
- LOC610150 (lys-63-specific deubiquitinase BRCC36-like)
- MACROH2A1 (macroH2A.1 histone)
- MARK3 (microtubule affinity regulating kinase 3)
- MRE11 (MRE11 homolog, double strand break repair nuclease)
- MRNIP (MRN complex interacting protein)
- NABP1 (nucleic acid binding protein 1)
- NABP2 (nucleic acid binding protein 2)
- NAE1 (NEDD8 activating enzyme E1 subunit 1)
- NBN (nibrin)
- NOP53 (NOP53 ribosome biogenesis factor)
- ORC1 (origin recognition complex subunit 1)
- PABIR3
- PDIK1L (PDLIM1 interacting kinase 1 like)
- PKMYT1 (protein kinase, membrane associated tyrosine/threonine 1)
- PLK1 (polo like kinase 1)
- RAB11A (RAB11A, member RAS oncogene family)
- RAD17 (RAD17 checkpoint clamp loader component)
- RAD21 (RAD21 cohesin complex component)
- RAD51B (RAD51 paralog B)
- RAD51C (RAD51 paralog C)
- RCC2 (regulator of chromosome condensation 2)
- RINT1 (RAD50 interactor 1)
- RRM1 (ribonucleotide reductase catalytic subunit M1)
- RRM2B (ribonucleotide reductase regulatory TP53 inducible subunit M2B)
- TAOK2 (TAO kinase 2)
- TICRR (TOPBP1 interacting checkpoint and replication regulator)
- TOPBP1 (DNA topoisomerase II binding protein 1)
- UIMC1 (ubiquitin interaction motif containing 1)
- VPS4A (vacuolar protein sorting 4 homolog A)
- WEE1 (WEE1 G2 checkpoint kinase)
- ZFYVE19 (zinc finger FYVE-type containing 19)
- ZNF830 (zinc finger protein 830)

Identifier: GO:1902749
Parent terms: is a regulation of cell cycle phase transition
Regulates: regulates cell cycle G2/M phase transition
Child terms with annotated genes: regulation of G2/M transition of mitotic cell cycle (72); regulation of G2/MI transition of meiotic cell cycle (5); negative regulation of cell cycle G2/M phase transition (54); positive regulation of cell cycle G2/M phase transition (16)
